Organism: Homo sapiens
Source: KEA3, ARCHS4.coexp library
Content: genes co-expressed with the kinase across public RNA-seq samples

Co-expressed genes (300):
EPS8L1, CAPSL, BAIAP3, CFAP100, LOC102723475, DNAH9, BAIAP2L1, CLXN, SLPI, GOLGA2P5, TMEM232, CDC42BPG, SPEF1, OR6L2P, DNAH11, BAIAP2, LRRC10B, WFDC6, PLEKHG7, KATNIP, DNAAF1, AGBL2, WDR49, MZF1, SYNGAP1,
CCDC78, ARMC3, GSTA2, DTHD1, MARCHF10, ELF3, TSNAXIP1, VWA3A, CYP4B1, CDHR4, TEKT1, MAPRE3, CCDC170, DNAH3, PTPRF, ERN2, RABL2B, DYNLT5, TSPAN19, SSBP4, CYP2F1, CCDC17, TP73, LDLRAD1, SAXO4,
ZDHHC1, TPPP3, TUBB4B, SCNN1B, ADH7, TMEM231, OSCP1, DNAJB13, DRC3, ATP2C2, PLXNB1, PLXNB2, CCDC33, CFAP46, WNT9A, GOLGA2P7, DNAH7, DENND6B, CFAP65, DNAH2, CIBAR2, PAX9, VSTM2L, AGR3, SPATS1,
AQP3, MUC15, CFAP263, CFAP43, MS4A8, SLC25A29, RRAD, CHST6, DNAH5, FAM81B, NME5, CFAP45, TTC21A, HYDIN, EPHX1, DRC2, CFAP44, ODAD3, DRC10, TTLL10, ANKRD66, PTPRU, LRRC71, CFAP57, CFAP206,
CFAP184, DNAH1, SLC44A4, CFAP47, RIBC1, NSUN7, ECT2L, CCDC40, LRP11, APOBEC4, TMC4, MUC16, SACK1E, DNAH6, CDHR3, SLC22A23, RECQL4, DNAAF3, TMEM184A, CFAP126, DNAJA4, TOGARAM2, ZBBX, TRPV4, NWD1,
UNC119B, CFAP91, LRRC56, STOML3, ALDH3A1, ZNF474, SAXO2, FANK1, CUEDC1, ABCA13, DMPK, CCDC57, PPP1R16A, GAS2L2, RAB36, TTC29, NHSL3, RHPN1, ROPN1L, ALDH3B1, DZIP1L, MORN5, FAM216B, KNDC1, ST6GALNAC1,
TMEM190, CRACDL, EFHC1, FHAD1, SLC22A4, TTLL9, TSPAN1, DYDC2, CIMAP1B, CFAP77, DYNLRB2, MSMB, B4GALNT3, ZNF446, AQP5, ARHGAP39, DRC9, CFAP70, LRRC43, ODAD1, AK8, TJP3, AKAP14, BBOF1, DYNLT4,
DLEC1, MAP3K19, CLIC6, ALOX15, MUC5AC, GPR162, EFHB, TEX26, CHST9, DNAI3, PRR15, CAPS, BICDL2, DUOX1, PLEKHS1, DNAI4, KIF19, PPIL6, DNAH10, SNTN, DNAH12, FXYD3, MUC4, RP1, CCDC60,
DRC1, BPIFB1, USP43, CFAP157, FZR1, CACNG6, CNGA4, SRD5A2, SCGB1A1, CES1, RABL6, CXCL17, NEK11, LRRC46, DNAI7, DRC7, MYH14, IQCE, CETN2, LRRC23, PRDX5, CCDC89, SPEF2, DNALI1, SPAG6,
CATSPERD, SCGB3A1, CAPN9, TEKT4, CROCC, CD164L2, RSPH4A, FOXJ1, TUBA4B, WFDC2, NEK10, TEKT2, CCDC190, CELSR1, CCDC146, SERPINB11, SPATA18, BEST4, CLMN, CDS1, IFT27, FUZ, PRR29, CIMIP2B, HAGHL,
WDR90, CIMAP3, WDR38, ADGB, SPAG17, WFIKKN1, SPAG8, KAZALD1, CFAP221, NHLRC4, CFAP99, ODAD2, RABL2A, CCDC187, ODAD4, MDH1B, TIPE1, CROCC2, CFAP52, RSPH10B, GSTA1, DCDC2B, CRACR2B, AK7, IFT172,
PROM1, CYP2B7P, CFAP119, LRRC18, DDR1, RSPH1, CFAP73, ERICH3, E4F1, DRC4, SPA17, CFAP144, SCNN1A, UBXN10, VWA3B, ST6GALNAC2, DNAI2, LMNTD2, CFAP53, CYB561, IFT140, MUC20, DNAI1, ZMYND10, GRIN3B

Kinase: MAPK15 (mitogen-activated protein kinase 15)
